# ApoE and miR-146 in inflammation and atherosclerosis

Organism: Homo sapiens
Source: miEAA, miRPathDB WikiPathways mature

microRNAs (3):
hsa-miR-143-3p, hsa-miR-146a-5p, hsa-miR-146b-5p
